FOXP2_PFSK-1_hg19_2
Homo sapiens, Harmonizome dataset ENCODE Transcription Factor Binding Site Profiles

Set type: transcription factor binding site profile
Association: gene-transcription factor binding site profile associations by binding of transcription factor near transcription start site of gene in cell line
Measurement: transcription factor DNA-binding by ChIP-seq

Genes (867):
ABCD1, ABHD17A, ABI3, ABT1, ACAP3, ACVR2B, ADAM28, ADAM8, ADGRL1, ADH5, AIDA, AKR7A2, AKT1S1, ALDH16A1, ALG10, ALG10B, ALLC, AMMECR1L, AMOT, AMZ2, AMZ2P1, ANGPT2, ANKRD11, ANKRD20A5P, ANKRD30BL,
ANKRD33, ANKRD36, ANKRD36B, AP2M1, AP4M1, APAF1, APOBEC3B, APOBEC3F, APOBEC3G, APOBEC4, APOL2, APOL6, APOLD1, APPL2, ARAP3, ARHGAP11A, ARHGAP11B, ARHGAP27P1, ARID2, ARIH1, ARL17A, ARSG, ATG13, ATG2A, ATXN2L,
AVPI1, BACH2, BAIAP3, BAZ2A, BCAM, BCAP31, BCKDHA, BCRP3, BIRC6, BIRC7, BLOC1S4, BLTP2, BMS1P4, BNIP3L, BOLA2, BOLA2B, BOP1, BPTF, BRD3, BROX, BTBD19, BTG1, C11orf24, C11orf91, C8orf58,
CACNB3, CAMKK1, CAPRIN2, CARF, CARHSP1, CASTOR2, CASTOR3P, CATSPER2, CATSPER2P1, CBLL1, CCDC144A, CCDC144BP, CCDC144CP, CCDC146, CCDC159, CCDC28A, CCDC59, CCDC85B, CCDC9, CCN2, CCND3, CCNDBP1, CCNE1, CCNK, CCNT1,
CCZ1, CCZ1B, CD55, CDH5, CDK11A, CDK11B, CDK13, CDK4, CDKN2D, CECR3, CENPC, CENPT, CHIC2, CITED2, CKMT1A, CKMT1B, CLCN6, CLDN7, CLIC4, CLP1, CNNM3, CNOT12, CNOT2, CNOT8, CNPPD1,
CORO1C, CPEB2, CRACR2A, CRACR2B, CREBL2, CREBRF, CRH, CRTC2, CSAD, CSNK1A1, CSNK1G2, CTDSP2, CTIF, CXXC4, CYB5D2, CYBA, DAB2, DACT3, DBF4, DCP1B, DDIT3, DDTL, DDX11, DDX11L1, DDX11L10,
DDX11L2, DDX11L9, DDX12P, DDX20, DEPP1, DGCR6L, DHTKD1, DHX40, DISC1, DNAJB2, DNAJC5B, DPAGT1, DTX2, DUSP1, DUSP11, DUSP4, DUSP5P1, DUX4, DUX4L4, DUX4L8, DYNLT4, EBF3, EEF2KMT, EFNA1, EGLN2,
EHBP1L1, EIF3C, EIF3CL, EIF4B, ELK3, ELL, ELOA3P, ELOVL6, EMP1, EOLA2, EPC2, EPN1, EPN2, EPS8L2, ESYT1, ETS2, ETV1, ETV4, EVA1A, EXOSC5, EXT1, FABP5P3, FAHD2B, FAM114A1, FAM184A,
FAM185A, FAM225A, FAM225B, FAM66C, FAM86B1, FAM86B2, FAM86C1P, FAM86C2P, FAM86DP, FAM86EP, FAM86FP, FAM86HP, FAM8A1, FBXO32, FCGR2A, FGF1, FGF7P6, FIBP, FICD, FLJ13224, FLJ36000, FLJ39080, FLJ42627, FLT4, FMNL3,
FNTA, FOS, FOSL2, FOXP1, FOXP2, FRAT1, FRAT2, FRG1BP, FSCN1, FUNDC2, FUZ, GALE, GARRE1, GET4, GGT5, GGTLC2, GJD2, GLUD2, GMCL1, GMFG, GNGT2, GOLGA5, GPATCH8, GPHRA, GPHRB,
GPR19, GPX1, GRAP, GRAPL, GRK4, GSDMD, GSTP1, GTF2H2, GTF2H2B, GTF2H2C, GTF2H2C_2, GTF2IP1, GTF2IRD2, GTF2IRD2B, GUSBP1, GUSBP15, GUSBP2, GUSBP3, GUSBP4, GXYLT1, GYPC, H2AC18, H2AC19, H2BC20P, H3C14,
H3C15, H4C11, H4C12, H4C14, H4C15, HADH, HARBI1, HBA2, HBP1, HCG11, HDAC7, HERC2P2, HERC2P3, HERPUD2, HES1, HGH1, HIBADH, HIC2, HIPK3, HIRA, HIRIP3, HMGA2, HMGB2, HNRNPAB, HNRNPD,
HNRNPM, HOXC4, HOXC5, HOXC6, HPD, HPN, HSD17B7, HSD17B7P2, HSF1, HSP90AA1, IER2, IFITM2, IFITM3, IFT20, IGF1R, IKBIP, IL17RA, IMP3, IMPA2, INKA2, INO80E, INSR, INTS4, IQSEC3, IQUB,
IRF2BPL, IRS2, ISG20, ISLR, IVNS1ABP, JUNB, JUND, KAT6A, KCNMB4, KDM1B, KIAA0586, KIAA1143, KIF15, KIZ, KLF10, KLF15, KLF3, KLF9, KLHDC2, KMT2C, KRT18, KRT8, LAP3, LCORL, LDB1,
LDLR, LECT2, LETM1, LIMS3, LIMS3-LOC440895, LIMS4, LINC00115, LINC00240, LINC00273, LINC00313, LINC00473, LINC01587, LMBR1L, LOC100093631, LOC100129046, LOC100132352, LOC100133091, LOC100272216, LOC100288069, LOC100289561, LOC100506990, LOC100507053, LOC100507462, LOC100630923, LOC150776,
LOC154761, LOC220729, LOC283922, LOC285074, LOC388242, LOC389906, LOC439994, LOC440434, LOC441242, LOC613038, LOC642361, LOC642846, LOC643339, LOC645166, LOC645513, LOC646938, LOC647323, LOC654342, LOC728175, LOC728323, LOC728554, LOC91450, LRP1, LRP10, LRRC37A3,
LTBR, LYSMD3, LZTS2, MACIR, MAFF, MAGEA2, MAML3, MARCHF8, MAZ, MBD5, MBD6, MBOAT7, MCM7, MDK, MDM2, MEPCE, METTL25, METTL2A, METTL2B, MFNG, MGAT1, MINK1, MIR130A, MIR143, MIR145,
MIR148A, MIR1914, MIR3124, MIR3175, MIR3177, MIR3180-1, MIR3180-2, MIR3180-3, MIR3180-4, MIR3180-5, MIR3188, MIR4461, MIR4485, MIR4737, MIR4784, MIR572, MIR574, MIR647, MIR661, MIR663A, MIR663B, MKRN1, MNS1, MNT, MOSPD1,
MPST, MROH1, MRPL40, MRPL41, MRPL45, MRPL45P2, MSL2, MST1, MST1P2, MSTO1, MSTO2P, MT2A, MTCH1, MTHFR, MTMR14, MTRNR2L1, MTRNR2L10, MTRNR2L2, MTRNR2L3, MTRNR2L6, MTRNR2L8, MZT2A, MZT2B, NAB2, NBPF1,
NBR1, NDRG1, NEDD9, NEK7, NFATC4, NFE2L2, NFIA, NIBAN3, NIFK, NKAPP1, NLRP1, NOMO1, NOMO3, NOP14, NOP2, NOTCH2, NOTCH2NLA, NPEPPS, NQO2, NR2F1, NR4A1, NRBF2, NRN1, NSF, NSUN5P1,
NSUN5P2, NUDT4, NUDT4B, NUPR1, NUTF2, OGA, OGFOD2, OPA1, OR1D5, ORAI1, ORC4, OSBPL2, OSBPL8, OSR2, OTUD1, PA2G4, PABPC1, PACS2, PANX2, PARG, PCBP2, PCDH12, PCMTD1, PDGFC, PDIA3,
PDLIM5, PDPR, PDS5A, PDXDC1, PEBP1, PER1, PER2, PHLDA1, PHLPP1, PI4KA, PI4KAP2, PIDD1, PIEZO1, PIGG, PIH1D1, PIK3IP1, PILRB, PITPNC1, PKD1, PKIB, PKNOX1, PLEKHH3, PLEKHM1P1, PLXNA2, PMS2P1,
PMS2P2, PMS2P5, PNPLA7, POLR2A, POLR2J, POLR2J2, POLR2J3, POLR2J4, POLR2L, POM121, POM121C, POMZP3, POU3F3, PPIP5K1, PPOX, PPP1CA, PPP1CB, PPP1CC, PPP1R35, PPP1R3D, PPP2R5C, PRDM8, PRICKLE2, PRKRIP1, PRKX,
PRPH, PSG10P, PSMD9, PSMG1, PTBP3, PUF60, PUSL1, PVRIG, PWWP2A, RABL2A, RABL2B, RAET1E, RAI14, RANBP2, RAP2A, RAPGEF3, RAPGEF6, RBAK, RBAK-RBAKDN, RBFA, RBFOX2, RBM22, RBMS2, RBPJ, RETREG2,
REXO1L2P, RGPD5, RGPD6, RGPD8, RHOU, RIF1, RIMBP3, RIMBP3B, RIMBP3C, RLF, RLIM, RMND5A, RNF103-CHMP3, RNF123, RNF216, RNF44, RO60, ROBO4, ROCK1P1, RPL23AP53, RPL23AP7, RPL27, RPL7L1, RPS17, RRAS,
RRN3, RRN3P1, RRN3P2, RRN3P3, RRP7BP, RTL8B, RUMY1, RUMY2, RUMY4, RUSC2, SAP30, SBDS, SCAF1, SCAF11, SCD, SDHAP1, SDHAP2, SEC22A, SEC31A, SELENOH, SEMA3E, SEMA4C, SEPTIN7P2, SERF1A, SERF1B,
SERINC1, SETD3, SH3BP5L, SH3TC1, SHROOM4, SIDT2, SIGLEC15, SIK2, SIMC1, SINHCAF, SIRAL2, SIVA1, SKIDA1, SLAIN2, SLBP, SLC17A9, SLC25A16, SLC25A40, SLC25A45, SLC35E2A, SLC35E2B, SLC35G6, SLC35H1, SLC38A2, SLC43A1,
SLC66A1, SLC71A2, SLC71A3P, SLC7A5, SLC7A5P1, SLC7A5P2, SLEAR, SLX1A, SLX1A-SULT1A3, SLX1B, SLX1B-SULT1A4, SMA4, SMG1, SMG9, SMIM14, SMIM20, SMN1, SMN2, SMPD4, SNAP29, SNAR-A12, SNAR-A13, SORBS3, SOX12, SP6,
SPACA5, SPAST, SPATC1L, SPOP, SPRED2, SPRY2, SREBF2, SRGAP2B, SRSF8, SSRP1, STAG2, STAG3L1, STAG3L2, STAG3L3, STAT6, STIM2, STK11, STK3, STK38, STX10, STX16, STX16-NPEPL1, SUGT1, SULT1C4, SUMO1,
SUN2, SUZ12P1, SYNCRIP, TAB1, TAF8, TATDN2, TBC1D10C, TBC1D15, TBC1D17, TBC1D9, TBL1X, TBPL1, TBX3, TCAF2, TCEA1, TCF7L2, TCP11L2, TEDC1, THOC3, THSD1P1, TIMM23, TIMM9, TM4SF1, TMEM135, TMEM14C,
TMEM184A, TMEM191A, TMEM191B, TMEM191C, TMEM204, TMEM205, TMEM50A, TMEM87B, TMIGD2, TNFAIP1, TNFRSF10D, TNRC18, TOB1, TPCN1, TPMT, TPP2, TPRG1L, TRAPPC9, TRIB1, TRIM16, TRIM47, TRIM8, TRIP4, TRMT61A, TSC22D4,
TSEN34, TSFM, TSKU, TSPAN17, TSPAN4, TST, TTC28, TUBA1A, TVP23B, TVP23C, TVP23C-CDRT4, TXNIP, TYW1, UBA6, UBALD1, UBB, UBE2B, UBE2Q1, UBE2Q2P1, UBE2Q2P2, UBE2W, UBE3C, UBL7, UCHL5, ULK1,
USHBP1, UST, VGF, VKORC1L1, VPS26C, VSIG10, WASF2, WASH2P, WASH3P, WASH5P, WASH7P, WASHC1, WASHC2A, WASHC2C, WBP2, WDR12, WDR20, WDR35, WDR45B, WDR48, WDR70, WDR74, WWC2, WWC2-AS2, WWTR1-AS1,
YAP1, YPEL3, YTHDC1, YWHAE, ZBTB2, ZBTB35, ZBTB4, ZC3H12A, ZCCHC7, ZCWPW1, ZFP36L2, ZHX1, ZHX1-C8orf76, ZNF10, ZNF141, ZNF182, ZNF233, ZNF250, ZNF286A, ZNF286B, ZNF395, ZNF417, ZNF436, ZNF441, ZNF503-AS1,
ZNF521, ZNF557, ZNF585A, ZNF587, ZNF596, ZNF714, ZNF721, ZNF740, ZNG1A, ZNG1B, ZNG1C, ZNG1E, ZNG1F, ZNHIT3, ZNRD2, ZSWIM4, ZZEF1
